GO term: protein-folding chaperone binding
Species: Dictyostelium discoideum
Database: Gene Ontology annotations
Description: Binding to a chaperone protein, a class of proteins that bind to nascent or unfolded polypeptides and ensure correct folding or transport.
Identifier: GO:0051087
Synonyms: chaperone protein binding
Parent terms: is a protein binding
Child terms with annotated genes: Hsp70 protein binding (11)
Aspect: molecular function
Evidence codes: IBA biological aspect of ancestor; IEA electronic annotation

Genes annotated directly: enables, IBA (10):
DDB_G0268042, DDB_G0272983, DDB_G0282313, DDB_G0282845, DDB_G0287811, DDB_G0288265, DDB_G0289243, dnajc3, hspA, pfdn6

Genes annotated directly: enables, IEA (5):
ahsa sugt1 grpE DDB_G0280935 DDB_G0280889

Further genes annotated to more specific terms (10):
sti1, DDB_G0281775, DDB_G0268848, ttc4, ddj1, DDB_G0295729, DDB_G0278179, DDB_G0268852, DDB_G0291568, DDB_G0268850
